Transcription factor: BMI1 (BMI1 proto-oncogene, polycomb ring finger)
Species: Homo sapiens
Database: TransmiR v3, literature

Repressed microRNAs (5):
- hsa-mir-200c: feedback loop; PMID 27105531
- hsa-mir-3682: T24;HEK-293T, ChIP, Luciferase reporter assay; PMID 34270461
- hsa-mir-141: PMID 27105531
- hsa-let-7i: PMID 22407364
- hsa-mir-31: PMID 25737447
